Transcription factor: Srebf1 (sterol regulatory element binding transcription factor 1)
Organism: Mus musculus
Source: TFLink, small- and large-scale evidence (part 4 of 4)

Targets, continued:
Ccne1, Znhit2, Gm12258, Tat, Hnrnpul2, Tom1, Mvb12b, Pard3b, Aldh7a1, Tbc1d1, Abcf2, Slc25a23, Apoc4, Kansl1, Zbtb12, Srr, Rnf8, Ggnbp2, Mpg, Hscb, Plekhd1, Retreg3, Foxm1, Txndc16, Spata2,
Paqr5, Drc4, Cenatac, Sp4, Ccdc14, Fbxw7, Layn, Dnase2b, Nle1, Dhrs1, Krt8, Dnpep, Mok, Zscan26, Smim14, Celf2, Letm1, Nek6, Cfap97, Vcpip1, 4933424G06Rik, Timeless, Gtf3a, Med26, Hsph1,
Cops8, Nudt21, Zcchc7, Tmem223, Gprasp3, Arf2, Dock9, Slco4a1, Tspan15, Alg12, Tgoln1, Kitl, Pla2g4a, Zbtb45, Gpr85, Ntn3, Eif4ebp3, Dkk1, Slc31a1, Arrdc2, Cwc27, Gimap6, Cdc23, Mb21d2, Lss,
Cdkl3, Atad1, Slc25a19, Myo1g, Dazap1, Slc7a8, Gfpt1, Sirt6, Dnm2, Dnajc21, Ing5, Grip2, 4931422A03Rik, Dolk, Pdxp, F11, Gm9936, Slc30a7, Pigt, Eef1b2, Maip1, Elof1, Phlda3, Hnrnpd, Iqsec1,
Dusp6, Slc26a6, Dnajb4, Jrk, Tm9sf1, Atg16l1, Tyrobp, Rnf19b, Dock5, Zfp729b, Nanp, Csnk2b, Il1b, Ebpl, Psme3ip1, Usp46, Cd81, Donson, Tmem150a, Ccdc39, Sptlc1, Rnf121, Ncoa1, Grk6, Ezh2,
Rhbdd2, Gata2, Ccdc181, Bbs9, Wdr83os, Ubxn4, S100a2, Smpd4, Pi4k2a, Cnot7, Hes6, Tead3, Rabep2, Coq3, Dapk3, Rapgef4, Esyt3, Hmgb3, Ptchd3, Ercc3, Pex14, Rnf7l, Wdr31, Cmtr1, Xaf1,
Zfp24, Haus2, L3mbtl3, Ehbp1l1, Wfs1, Sertad3, Evi5l, Cog5, Dapk1, Ppp2ca, Mgat5b, Prnp, Arpc5l, Ola1, Slc16a11, Pxk, Alkbh2, Zfp846, Slc9a8, Raly, Zhx3, Nat8f2, Man1b1, Atp4a, Taf10,
Atp11a, Wdr83, Ilf3, Polr2d, Pdzd11, Fbxl8, Rexo5, Mindy4, Mical2, Dgki, Mgat3, Tut4, Zdhhc3, Unc13b, Supt20, Plekhg5, Ypel5, Usp22, Nbl1, Stra6l, Borcs6, Dpysl3, Gtpbp3, Prag1, Snx17,
Jazf1, Ubr4, Kif5c, Trp53inp2, Kdg4, Dsg3, Tef, Tnfrsf1b, Rasgef1a, Abr, 9530068E07Rik, Plppr4, Epha4, Ndufv1, Aurkb, Washc4, Hexim2, Pcdhgc3, Cep76, Srf, Adsl, Clec2d, Capn15, Ndufa7, Pde4d,
Bmpr2, Psd2, Cd53, Acvrl1, Ift52, Sox13, Apoa2, Rptor, Sirt1, Ubqln1, Dgkz, Gm10382, Ptgds, Col2a1, Slc16a6, Dele1, Zfp446, Akr1b8, Eif2s2, Rab32, Zfp954, Ogfod3, 2010109A12Rik, Plk2, Tdrkh,
Zfp668, Tgfbr3l, Sv2c, Larp4b, Gabrp, Map4k5, Metrn, Dynlt1, Gusb, Cerk, Rpp30, Tns4, Thnsl2, Zfp646, Pgls, Tyw3, Maskbp3, Fam76a, Erp27, Chrnb2, Rpl13, Cdkn1c, Tsen15, Frmd6, Axin1,
Thap2, Ggact, Slc22a21, Ccar1, Tmem179b, Emg1, Nsun3, Mamstr, Kcnn4, Lyl1, Zfp300, Smap2, Abca5, H2ax, Mtfr2, Ssu72, Arpp21, Cc2d1a, Kif18a, Mrpl33, Adam15, Psip1, Pkd1, Stk16, Smim8,
Cep95, Smyd1, Dhrs4, Fam135a, Lrrc10b, Septin11, Lysmd3, Ffar4, Tesl1, Ptger4, Nit2, Fhod3, Nkx2-6, Penk, Erlin1, Fech, Uprt, Akr1b10, Dedd2, Pawr, Dgat2, Ano2, Prpf19, Nectin1, Tubgcp4,
Pot1a, Snupn, Cd2bp2, Kif4, Rdx, Naxd, Ciapin1, Gpt, Lep, Nudt7, Kcnc1, Chchd4, Pif1, Tmpo, Timp2, Tafa3, Tmem164, Eef1g, Pole, Tgfb2, Slc4a1ap, Slit2, Polk, Ascc2, Ap3b2,
Hpca, Smcr8, Ap4b1, Psmg3, Gpank1, Fah, Ing2, Lpin2, Bbip1, Zfp956, Rabl6, Adamtsl4, Rev1, Rpl41, Procr, 2810408A11Rik, Uxs1, Ulk4, Sirpa, Cand2, Icam4, Tial1, Zfp26, Gal, Eml2,
Rufy2, Plaat1, Sh3tc1, Ccl4, Cdv3, Phactr4, Ccno, Metrnl, Tmem151a, Mreg, Pnma1, Nub1, Adamtsl5, Kctd2, Arl4c, Ttc7b, Kat2a, Mdfic, Foxn2, Metap1, Dhx33, Pam16, Mcat, Serpina6, Usp34,
Rac3, Tll2, Map3k20, Ccnd2, Hmgcll1, Pithd1, Hps4, Mamdc2, Ralgapb, Smarca4, Garre1, Hilpda, Ammecr1l, Rnf24, Scaf1, Col8a1, Cpox, Slc2a13, Limd1, Mgat4b, Rdh5, Tfeb, Zswim4, Znrf2, BC029722,
Cyc1, Or5p70, Invs, Zfp953, Ly6g6d, Ppp3cb, Prkx, Elane, Cnot6, Dync1h1, Ankrd9, Pirb, Ddit4, Lyar, Slc22a14, Gtpbp8, Clcn2, Synj2, Cstf2t, Trip12, Gnaz, Cfap53, Mafb, Mta1, Hdac4,
Bicd2, Foxred2, Zfp937, Slc38a2, Rad18, Scel, Atf6, Traj15, Retreg2, Trim27, Mrnip, Evc2, Kars1, Sema4g, Prpf6, Nt5c3b, Tm6sf1, Minar1, Flt3, Ip6k2, Zbtb11, Slc67a1, Krtap12-1, Lenep, Gsdme,
Nfia, Hpdl, Ebna1bp2, Pde1c, Pnp, Pklr, Svbp, Ucp2, Trappc2l, Dnttip2, Dars2, Tm7sf3, Lrrc32, Pim3, Gon7, Frg2f1, Cox8a, Rngtt, Rigi, Dmxl1, Clec1a, Slc47a1, Sorbs1, Egfem1, Kcnj10,
Cemip2, Ttc32, Ugt2b34, Ctsz, Dcun1d5, Slc6a8, Zfp541, Phyhip, Ccni, Cux2, Ido2, Styk1, Pjvk, Rsph6a, Gnpda1, Or14j9, Thrb, Gpatch2, Gm10300, Mki67, Sh3pxd2a, Agfg1, Gnl1, Sepsecs, St8sia5,
Ubl3, Dgkg, Gm10308, Tns1, Akt3, Pid1, Thoc1, Dennd2b, Ing3, Lrsam1, Wdr76, Dgcr8, Lsp1, Gon4l, Lrrfip2, Gale, Ece1, Galc, Mfsd11, Dnajc22, Rlf, Klhdc2, Brd2, Ergic2, Med13,
Npm1, Il1rn, Mrpl52, Mak16, Myd88, Nifk, Ggt5, Ddost, Cox4i1, Gpld1, Mettl26, Mterf2, Zfp938, Icam5, Cnn3, Fv1, Dcaf12, Eps8l2, Il2, Or12j3, Zfp595, Slc39a1, Sult6b1, Ripor2, Sir2l1,
Cers2, Csnk2a2, Spata1, Las1l, Lactb, Lbhd1, Endog, Gm826, F3, Matr3, Nabp1, Zdhhc12, Spata6l, Pram1, Zfp599, Kcnc4, Gprc5c, Cpeb3, Iars1, Casp3, Slpi, Lin9, Prkab2, Pomt1, Dhdh,
Cdk12, Snapc2, Eif2b2, Add1, Ttc3, Kat6b, Uqcr10, Dusp10, Myl2, Mpz, Slc30a4, Zfp182, Serpine1, Blvrb, Stxbp3, Carf, Ddx39a, Col6a6, Zbtb17, Ralbp1, Poldip2, Tk1, Gad1, Thyn1, Spsb1,
Arsk, Inha, Tbce, Zfp94, Rassf8, Rab11fip3, Exoc7, Ccnd3, Tmem69, Abcc3, Ubald1, Arl5b, Twsg1, Alg11, Sp140l1, Xpo5, Cobll1, B3galnt1, Hagh, Myo18a, Immt, Ube2w, Ccdc110, Secisbp2, Gimap9,
Acvr1b, Spryd3, Iqck, Atad2b, Map2k5, Nol10, Hand1, Psmg1, Trappc9, Tgtp1, C730034F03Rik, Kif13a, Zswim2, Tmem158, Fpgt, Ufm1, Wdfy4, Rest, Ormdl2, Wnt8b, Bmp6, Tesmin, Ptk2b, Tek, Echdc2,
Ankrd24, Snx8, Lipt2, Mark2, Ninj1, Flvcr1, Esrp2, Arsg, Wnt7a, Nup133, Cks2, Snx19, Arhgap6, Lamc3, Serpina1d, Cfap45, Hbp1, Asphd1, Ubash3a, Zfp715, Mmadhc, Sp2, Hsd17b10, Septin8, Gcc2,
Krit1, Rbm17, Hsp90aa1, Myb, Pou2f1, Or52e8, Edem1, Dcaf15, Napepld, Gm136, Vps51, Fbxw17, Rbms3, Cfap58, Rnh1, Rtn4rl2, Oma1, F9, Cd226, Ppil1, Rccd1, Gaa, Chfr, Ryr1, Cisd1,
Ptgdr2, Rc3h1, Crb3, Nuak1, Serpina3k, Itgb6, Derpc, Gm43302, Kpna6, Dpp6, Sirt4, Leprotl1, Zfp687, Acad12, Nabp2, Rnf186, Pno1, Elp3, Snrnp200, Tox, Sbk3, Cyp4f13, Actr6, Klc4, Fkbp1a,
Rfxank, Ppt1, Dcaf10, Fabp1, Ccs, Mdga1, Wdr6, Mtpap, Rab43, Mdp1, Ift22, Tram1, Krr1, Prob1, Cdh1, Pus7l, Cage1, Gmpr, Amdhd2, Homer3, Dlg1, Nr1h2, Exosc1, Dhx35, Lepr,
Atf4, Tmub2, Rcc1l, Rassf3, Igkv4-80, Letm2, Rps26, Kremen1, Entpd8, Zfp819, Stxbp2, Negr1, Macf1, Cd180, Keap1, Zeb1, Pip4k2a, Adgre5, Ubc, Naf1, Ppp2r3a, Mogs, Foxp4, Atad3a, Pwwp2a,
Kansl3, Gm8108, Ankrd13a, Ankmy1, Gipc1, Acp3, Psd4, Gsn, Ms4a13, Krt7, Serpinb12, Pm20d1, Gtf2a2, Ndufc2, Itpripl1, Necab3, Wipf1, Wdr1, Ccdc191, Apbb2, Rgs2, Ccdc77, Septin7, Pard6a, Klhl34,
Elp1, Otud1, Atp23, Capzb, Il13ra1, Cry2, Fmnl3, Smad2, Uba7, Rnf7, Rec114, Tbx19, Mlf2, Ttc13, Scap, Caprin2, Wnt5a, Abcd3, Mrpl58, Ebp, Cdc20b, Kctd1, Ppia, Sec61b, Tm2d3,
Scyl2, Zfp677, Stx7, Rbm48, Dimt1, Exosc4, Trmt6, Nr0b2, Rbm12, Ldlrap1, Tapt1, Cep120, Rusf1, Neurod2, Med7, Treml6, Acp6, Abcc6, Osgin2, Ccdc22, Nip7, Anxa6, Rab17, Clec4a3, Spata2l,
Ripor1, Mex3d, Sema3b, Cfap44, Cdk1, Snx33, Sgcb, Chmp1a, Tnfrsf25, Casp8ap2, Akirin1, Nfkbiz, Art4, Ubxn1, Gpr35, Rbm43, Zfp768, Rmi2, Kri1, Chaf1b, Ctsl, Mat2b, Gfra4, Mtss1, Ythdf2,
Zfyve27, Cxadr, Retsat, Ctps2, Prrc1, Ep300, Mtcl2, Dgka, Panx1, Syn2, A930033H14Rik, Anapc1, Zc3h6, Cdca8, Hnrnph2, Lrmda, Anp32e, Sars2, Cryba2, Ttc5, Farsb, Lipt1, Srpk2, Klhl23, Pemt,
A830005F24Rik, Slc25a11, Dpp4, Ubtd2, Trem3, Atp8a1, Dnaaf10, Trav13-4-dv7, Zfp708, Rhd, Dnaja3, Zfp606, Ndufb8, Atp5f1e, Trim59, Cdx1, Cep57l1, Dlg5, Apcs, Crnkl1, Sidt2, Tcf24, Tgfb1, Prkcg, Il6ra,
Srsf6, Zc3hav1, Pnrc1, Cox14, Amz2, Ifnar2, Mphosph10, Rgs7, Oscp1, Tsacc, Ndufs6, Snx10, Atxn2, Ubxn6, Smim11, Sh2b3, Ppcdc, Atrx, Sfpq, Acbd3, Zfp536, Mplkip, Csk, Fiz1, Snx1,
Cnot1, Kif5b, Utp4, Mindy1, Ago1, Osbpl7, Rfc4, Usp13, Polr1c, Otud7b, Ndufb7, Pten, Dzip1, Socs3, Dus4l, Adrm1, Trit1, Scd4, Prdx4, Card11, Ldhb, Nrep, Eepd1, Ttyh3, Rassf4,
Pcgf1, Nup153, Mapk14, Ssh3, Vps35l, Nsdhl, Vps4a, Slco1a1, Ino80b, Foxj3, Vps25, Esam, Mvk, Yif1b, Chit1, Fkbp11, Tmem87a, Fastk, Atp2c2, Lrrc41, Ankrd11, Eva1c, Zbp1, Numa1, Krtap3-1,
Xrcc5, Nktr, Or6k14, Sfxn1, Dgcr2, Zfp85, St7, Slc67a2, Abcg3, Ctdp1, Polr2k, Tnfaip1, Tmsb4x, Pop5, Cdca5, Naa60, Parp12, Depdc7, Wasf2, Ndfip2, Eea1, Cdca2, Slc25a25, Slc25a12, Rpl12,
Nphp3, Sdhd, Gstm6, Lrriq3, Dhrs11, Pik3r4, Cox6a1, Btbd6, Ptgfr, Gpr180, Prkg2, Pkmyt1, Orai2, Rnf152, Ttr, Cfb, Nupr1, Nmt2, Slc72a1, Mllt3, Stx4a, Ubl4a, Afap1l2, Trav13d-4, Tmem240,
Mettl21a, Snx4, Zfp963, Slc19a2, Akr7a5, Mprip, Ccdc174, Igtp, 4930564D02Rik, Gm19426, Tmem70, Stag1, Chmp2b, Ankrd42, Fbxl6, Kif26b, Lrrc8a, Pitpnm3, Dsc2, Usp32, Stam, Ccnyl1, Bspry, Hikeshi, Kcnk13,
Spred2, Cisd2, Adap1, Hbq1a, Insc, Mbtps1, Hcar2, Cabp1, Pdp2, Fstl3, Rpl14, Tor1b, Rsad2, Tmem208, Ntng1, Rnf43, Zdhhc11, Il17d, Ubac1, Abhd5, Bcl11a, Fez2, Sh3kbp1, Arrb1, Pdlim1,
Cntn3, Ercc6l2, Tmem165, Scd2, Bin1, Blmh, Syt11, St13, Slc38a3, Sh3bp1, Alg2, Rad1, Rbbp7, Ypel3, Gpr155, Pofut4, Rad51c, Golgb1, Mtor, Suv39h2, Rbm4b, Gm3248, Fhdc1, Nobox, Cnih4,
Ddx19a, Aldoc, Qrich2, Pdzk1, Ifit1bl2, Tnfrsf10b, Slc16a12, S100a13, Ormdl3, Atg7, Iqcg, Dcaf11, Ldah, Tmem229b, Lnpk, Chmp4c, Siva1, Tmod4, Dbn1, Irak1bp1, Anp32a, Nfam1, Rab4b, Rgmb, Srsf11,
Glipr1l1, Ptrh2, Rnpep, Suds3, Ttpa, Senp1, Chchd7, Castor1, Fxyd1, Llph, Nup88, Net1, Pwp1, Aggf1, Uba3, 1810024B03Rik, Bmp8a, Ccnb1, Wdr70, Fbxo7, Dock7, Nacc2, Shb, Pyurf, Arl13b,
Or4c118, Pacsin1, Arhgap22, Rpap1, Zfp326, Dsn1, Psmb3, Eef1a1, Tasl2, Kptn, Rita1, Dhx32, Kcnh3, Foxo1, Rexo1, Cops3, Adcy7, B4galt3, Parl, Commd6, Nubp2, Kiss1r, Ccl3, Qrsl1, Tmem65,
Rala, Lcmt2, B230217C12Rik, Prcc, Foxa2, Ovol2, BC051142, Rbl2, Mier3, Cd8b1, Gpsm3, Camkmt, Catspere2, Serpina1a, Nrp1, Gm29394, Nrde2, Dab2, Camkk2, Zfp456, Pcbd1, Plcg1, Galnt13, Tle4, Tpt1,
Gpbp1l1, Prn, Tsen34, Hecw2, Unc5c, Ppp2r2d, Ncf2, Setbp1, Prss12, Mta2, Sec62, Wtap, Agk, Tle6, Mef2c, Ntmt1, Ap4e1, Rhbdf2, Trp53bp2, Slc12a2, Zfp871, Dcp2, Parp6, Frzb, Mfsd2a,
Mios, Rps5, Fst, Gdf9, Cyp4v3, Coxfa4l3, Mrps26, Zfp202, Nup205, Gpnmb, Iqank1, Stk25, Pla2g12a, Atp6v1g2, Rbm14, Fnip1, Scp2, Rab6a, Farp2, Srprb, Ero1a, Mlh1, Mapk6, Gcc1, Btd,
Paqr9, Vash1, Tbcc, Mcrs1, Ptpa, Fam43a, Slfn9, Tmem203, Prss50, H2bc18, Ap2m1, Esr1, Slfn4, Xrn2, Abca1, Fcho1, Zfp53, Cd99l2, Smurf1, Pggt1b, Coq4, Vcan, Egr1, Itgb8, Brap,
Hspa9, Cldn14, Tifab, Tmem100, Spg7, Smim1, Hdac11, Strip2, Zpbp, Cfap52, Skap2, LTO1, Cdk13, Fam171a1, Rpl4, Unc45a, Plec, Ggnbp1, Cd300ld3, Marchf8, Rundc3b, Rai14, Lrpprc, Pdgfa, Rbx1,
Marf1, Phb1, Slc4a11, Tmed1, Dynll1, Chrna4, Tars1, Ube2j2, Uspl1, Scaf11, Grk3, Phf13, Hoxc13, Dhodh, Brd8, Whrn, Ldaf1, Vwf, Pfn2, Sdhc, Lingo1, Lcn10, Rsl24d1, Git1, Sil1,
Ezh1, Ints1, Cbr4, Hspa4, Pde3b, Cbfb, Ddrgk1, Nkiras2, Tmem50a, Arpc4, Pdcd5, Zfp62, Frmd8, Taf12, Tasor, Rtl8b, Mta3, Zfp709, Slc52a3, Ppip5k1, Dtx3, Tmem63a, Gpat4, Ccdc116, Nicn1,
Adck5, Btla, Rab11a, Usp40, Ankrd55, Hsd17b2, Pxmp2, Mtfr1l, Tnfsf13b, Atxn7l3, Appl2, Bcdin3d, Mfhas1, Gckr, Lemd3, Ak9, Slc35d1, Onecut2, Shox2, Dnaaf1, G2e3, Phlpp1, Prkch, Klk1b11, Mbnl3,
Syt8, Atp5mc1, Itpa, Barhl2, Rhno1, S100a8, Mau2, Rgs11, Mylk3, Ak2, Tcf7l2, Gys1, Cdk10, Fn3k, Ormdl1, Cacul1, Cherp, Kcng1, Kif14, Plin2, Cep55, Eif4g2, Mepce, Ankrd13c, Mvp,
Als2, Osbpl1a, Ifi207, Armc5, Fam76b, Zfp69, Rela, Elovl6, Cela1, Pfdn1, Prdm1, Sgpl1, Eci1, Usp24, Gsdmd, Atp5mc2, Magt1, Aox1, Mast4, Lrrc73, Haus5, Ptpn9, Dusp22, Slc38a7, Pik3cb,
Zfp212, Atg14, Cd84, Tmem176a, Cd274, Acsl1, Kif15, Cul4a, Hmox2, Csnk1a1, Rpgrip1l, Gtf2h1, Blzf1, Peli3, Usp49, Rbbp8, Nol4l, Snhg16, Atp5mg, Slc29a3, Adam10, Ptges3, Micu2, Bag1, Fam111a,
Chrdl2, Snapin, Adam1b, Map3k4, Pak4, Acsm5, Ccdc184, Rwdd1, Plekhg6, Stk11, Rab5b, Zranb1, Morn5, Pdcd1, Slc38a6, Zfp608, Kmt2b, Tmem216, Ccdc32, Izumo4, Ints7, Plekhh3, Rmdn3, Slc35b1, Kif2c,
Zfp661, Tmem39b, Lpxn, Rps18, Wipi1, Madd, Krabd3, Myh14, Cyb5r3, Unc13d, Ncoa2, Fhip2a, Onecut1, Sox8, Cers3, Rcan2, 5730522E02Rik, Cep85, Cyp2w1, Rpl5, Slc25a27, Srp68, A730071L15Rik, Ighv1-47, Slc35b3,
Abcb5, Pigz, Paf1, Lrrc51, Ndufs1, Tpd52, Oc90, Lgals8, Lrba, Atp6v1f, Tnfaip8, Ankrd12, Sympk, Sema4f, Arhgap30, Cptp, Rnf11, Zfp706, Cdnf, Alpl, Tradd, Riok1, Usp9x, Sgk1, B3gnt5,
Myl6b, Nrip1, Sowahc, Psmb1, Rtn4, S100g, Chrm3, Vps13c, Cav1, Sacm1l, Zc3h12a, Slc5a6, Bpifb5, Rbp1, Gpr179, Lamp1, Atp6v1g1, Tmem63b, Cd96, Faap100, Nrdc, Pgap1, Ttll1, Tpmt, Tasp1,
Slc25a38, Pheta2, Ccp110, Slfn1, Phf21a, Fbxw11, Crls1, Arl6, Arfip2, Rbfox3, Nsun5, Itm2b, Trp53rkb, Rps6ka2, Slc25a30, Zmat5, Aqp8, Tgds, Stard4, Unc13a, Tab3, Mitf, Trpm4, Hmga1, Cul5,
Hjv, Fgr, Gbp6, Trim45, Hoxa1, Prune1, Pogz, Leap2, B4galt5, Rnf114, Gm20521, Zfp462, Mgst1, Sntb2, P2ry2, P2rx3, Bach1, Aldh2, Mcm10, Lpgat1, Asah1, Abhd8, Kcnmb4, Trim68, Derl2,
Tc2n, P2rx4, Cyp8b1, Acy1, Mageb3, Fbxl5, Tmem248, Cdk5r1, Tmem18, Vpreb1a, Cul7, Pnpla3, Rap1b, Traf4, Syne2, Dguok, Cnksr3, Pkd1l3, Clec4a2, Cyp27a1, Hadha, Magohb, Cyp4f17, Skil, Psme1,
Lhpp, Supt4a, Dtd2, Trim13, Fgf21, Eif5a, Sgpp2, Pcyox1, Ell, Hdac10, Cd244a, Tcstv1a, Agps, Slc25a39, Fra10ac1, Pcgf2, Txnrd1, Spata13, Igfals, Prepl, Ttc4, Cpne2, H2az1, Dpf1, Wrnip1,
Nemp1, Mef2d, Svil, Fhip1b, Cav2, Cnpy2, Cyp2d10, Atp1a1, Txn1, Reep6, Sart1, Rasa3, Syf2, Ankrd2, Mroh3, Lmtk3, Gramd4, Chmp1b2, Cdc25c, Satb2, Erc1, Gna13, Tuba3a, Phc3, Gorasp2,
Ube3b, Tmem63c, Adh1, Ern1, Tmem9b, Klc2, Brms1l, Tmed9, Sys1, Pigq, Pxn, H6pd, Cry1, Panx2, Rad51b, Cdk20, Dock2, Atp8a2, Fam193a, Clec12a, Plxna4, Eif2b4, Ankrd26, Mrps24, Ltbp4,
Rnf31, Zdhhc19, Acss3, Siah1b, Amfr, Enpp5, Clec4e, Lpl, Eya3, Apoa1, Nrbf2, Serpind1, Pimreg, Gng7, Mcf2, Paqr7, Tbkbp1, Or4d10c, Mmaa, Tmem230, Ss18, Cyp2a5, Atp9b, G6pc1, Etnk1,
Cebpa, Zyg11a, Hibadh, Hdgfl1, Ppig, Caml, Iqch, Zfp747l1, Lrrc8d, Matn4, Mak, Pcyt2, Cep19, Impdh1, Zfp507, Psmc5, Cfap251, Zdhhc4, Myc, Evi2a, Fan1, Cbr3, Tmem128, Gns, Rbm22,
Tor4a, Msx3, Cp, Uqcc3, Ifrd2, Arid4a, Pou4f1, Pvr, Cstdc2, Ipo9, Slc12a9, Gng10, Bcl2, Atp5f1a, Men1, Thbs3, Orai1, Hk1, Msantd3, Pfkfb1, Rilpl2, Fntb, Upk1b, Olfml2a, Alkbh3,
Lime1, S100a10, Sumo1, Mmachc, Sptb, Srms, Mthfd1l, 4930523C07Rik, Dspp, Ucp1, Pvalb, Kdm4d, Cd300ld, Park7, Shkbp1, Gtf2h4, Nsl1, Alyref2, Taok1, Aacs, Hs6st1, Asb17, Gfap, Cacna1g, Slc24a3,
Mmut, Usp53, Smg6, Bace1, Gtpbp6, Kdm2b, Mad2l1bp, Trim23, Efcab3, Gm37988, Apbb3, Sdhaf3, Ints9, Ccdc69, Mrpl1, Map3k21, Faap24, Galnt9, Cacna1s, Rbfa, Zfp51, Nagpa, Plp2, Dcp1a, Ddx39b,
Fpgs, Mrpl9, Ttc17, Usf2, Enpp1, Prpf3, Minpp1, Cyb561d2, Map1s, Phlda1, Rnf2, Gpcpd1, Pdia5, Clstn2, Trappc6a, Ccdc124, Copa, H3c2, Zpbp2, Zfp169, Maged1, Cyb561a3, Wdr37, Ttll7, Tox2,
Eef1akmt2, Chd5, Lyrm1, Pogk, Rarb, Ppp6c, Arl5c, Soat2, Cytip, Cdc73, Ubtd1, Kdm5a, Atp2c1, Klf7, Herc3, Ado, Vwa5a, H2bc12, Lin7b, Tm7sf2, Lpcat1, Slco2b1, 1810062G17Rik, Oaz2, Dpm3,
Acvr2b, Tbc1d13, Fnbp1, Mob3a, Hsd17b13, St8sia2, Ift74, Emc1, Gpr157, Ndufb10, Srgap3, Igfbp1, Wbp11, Ppard, Lrwd1, Tm6sf2, Tgm1, Rps13, Inhba, Trim32, Txnl4a, Osbpl5, Fam50a, Dnah6, Vamp8,
Pkd2l2, Kmt5a, Zfp449, Commd10, Milr1, Vipr1, Clk2, Tnks, Rpl18, Sap30l, L3hypdh, Uckl1, Ctsd, Fbxo5, Dcun1d1, Gngt2, Pnpla8, Brd4, Zfp39, Sgsm1, Nsrp1, Oxnad1, Vcf2, Tmed2, Atn1,
Cacng3, Habp4, Pik3cg, Sec63, Nisch, Atl3, Aire, Pip5k1a, Oxa1l, Ltbp1, Mansc4, Champ1, Rpl23a, Sh3bp4, Psat1, Alas1, Rusc1, Pdlim7, Nectin4, Cd46, Wdr7, Sos2, Trim15, Ftl1, Echdc1,
Aftph, Ankfy1, Aff1, Gbp9, Tmco6, Rps6ka5, Ndufaf7, Mrpl49, Mapk11, Mfn2, Zfp382, Rsbn1l, Vmn2r61, Ankrd52, Ndufb4, Tspoap1, Imp4, Rtf1, Gm2174, Zswim9, Opa3, Vps52, Hoxb4, Drc10, Wapl,
Dennd4c, Ankrd16, Stk11ip, Rufy1, Pcmtd1, Papss2, Ovca2, Pkp4, Efcab7, Oas2, Ccdc136, Prkacb, Apela, Psmb9, Tor2a, Trim39, Phf12, Mybbp1a, Actb, Zfp593, Zfp607b, Memo1, S100pbp, Atg12, Myo1b,
Proc, Traf2, Cnot6l, Lrrc1, 1500011B03Rik, Nav2, Rbpms2, Mcph1, Tmc5, Klhl17, Atp8b3, Or5b111, Lpcat3, Mitd1, Tle5, Spef2, Gpd1l, F2rl3, Acyp1, Uck1, Trpm7, Herpud1, Lrrc4, Wdr74, Siae,
Eri2, Tnn, Gpr21, Trim24, Ddx6, Ap3b1, Mknk1, Prkaca, Gbf1, Ndrg2, Tmem87b, Cep57, Haao, Acaca, Psmb2, Wdcp, Gpr3, Clgn, Lonp1, Rbsn, Fmo4, H2-Q1, Hsdl1, Mlh3, Krtap3-2,
Kat8, Gmps, Gdf11, Pigyl, Hibch, Zfp553, Pla2g4f, AI182371, Serinc5, Myh15, Slc60a2a, Foxk2, Acp1, Tnfrsf22, Tgs1, Smyd2, Saa1, Uck2, Ceacam20, Clock, Rab22a, Chd8, Zc2hc1c, Ptprd, Taf1a,
Cyb561, Coil, Gpr83, Letmd1, Snx7, Pskh1, Fbxo24, Ppp1r12a, Ocm, Ak1, Mpzl1, Pcbp2, Sh2b1, Ccar2, Aig1, Clec4f, Eif3a, Stxbp5, Snap47, Lmbrd1, Tfdp1, Svip, Serinc1, Pcgf5, Arl4d,
Anxa7, Plekha2, Nsf, Chchd5, Kncn, Dixdc1, Gps1, Ccbe1, Eif4ebp1, Adamts2, Scd1, Il15ra, Efcab9, Gnat1, L2hgdh, Bud31, Mx1, Emsy, Ndufa10, Pkd2, Rabl3, Gpx3, Uqcrc2, Sertm1, Gm8237,
Atp5pd, Boc, Nudt19, Gpsm2, Mafk, Cep131, Sqor, Srebf1, Phf24, Ube4a, Sh2d3c, Smarca1, Cebpe, Scgb2b27, Phactr2, Cd40, Pwp2, Grm8, Pfdn6, Tpk1, Adgrg1, Rrp1b, Tm4sf19, Lrrc24, Nod2,
Cd5, Abca3, Gm20503, Tcf7, Abt1, Atp6v1a, Slc9b2, Gm4131, Yipf4, Stard10, AA474408, Enho, Ppox, Myh9, Ggt7, Tbpl1, Dnajb12, Stxbp1, Nfrkb, Rtca, Casp8, Stpg1, Mt3, H2ac25, Wdr55,
Lamb2, D3Ertd751e, Mtr, Alg9, Nolc1, Armc2, Acd, Zfr2, Man2c1, Kbtbd6, Rnps1, Nenf, Rgl2, Siglec15, Itpr1, Coro2a, Sema4b, Tmem176b, Bola1, Il12rb2, Rybp, Srsf1, Foxp1, Elapor2, Rmnd5a,
H2ac23, Ly6d, Dpp8, Dera, Ttc39b, Kif3c, Sppl3, Wnt10b, Oosp1, F7, Dusp1, Ubr2, Atp13a1, Glb1, Bbs12, Apol10b, Pgghg, Spidr, Tcn2, Map2k3, Col18a1, Zfp35, Eipr1, Ssr3, Adat3,
Eloa, Cyb561d1, Arhgap11a, Arhgap44, Tnni3, Utp25, Rab9, C1qb, Tulp1, Fus, Elmo1, Gcnt4, Frs2, Galr3, Gpbp1, Nfe2l2, Map3k6, Rab7, Ca11, Prr22, Clu, Ccm2, Gba1, Mkrn2, Lrrc27,
Cpt2, Ttc24, Pdk4, Pear1, Pcgf6, Abat, Trappc12, Ranbp17, Greb1, Prdx6, Atrnl1, Tmem109, Kdm5d, Magee1, Acot1, Rictor, Zfp90, Taf7l, Svop, Hoga1, C2cd2, Hip1r, Srpra, Cyp2a22, Nt5c2,
Dgke, Mrps5, Xpo6, Drg1, Tdg, Ociad2, Rbm25, Kdelr1, Ptpn18, Gng2, Flot1, Atxn7l1, Dusp19, Prelid1, Ifit3b, Sfxn3, Nmnat3, Jmy, Adam8, Rasl11b, Itsn1, Cox11, Psmd3, Kif17, Rab37,
Kat2b, Scarb2, Uty, Gopc, Cyb5d1, Gm10961, Cfap36, Bbs5, Eif4e2, Mthfsd, Dusp9, Tsc22d4, Klhl36, Mpzl2, B3gnt3, Iyd, Sec11c, Wdr19, Ostm1, Tada1, Dnah17, Mob1a, Whr1, Atp9a, Dctn3,
Adra1a, Gpr88, Gtf2a1, Pramel7, Phldb1, Mtg1, Ppp2r5b, Acin1, Rbpms, Mink1, Emc3, Uqcrq, Mpv17l2, Fancc, Iqce, Slc7a6os, Ppp1r14b, Slc2a3, Cd68, Sgo2b, Iqcb1, Cep162, Tango2, 1700064H15Rik, Amn1,
Tbc1d22b, Suclg1, Dnajc13, Itgb1bp1, H2bc1, Bcl2l1, Spring1, Large1, Brd10, Ppp1r13l, Dap3, Tagap, Cnot10, Zc3h4, Lonp2, Gm10775, Fam107b, Chrna3, Nkpd1, Exosc3, Pitx2, Armh3, Pglyrp2, Rpa1, Nadk2,
Abhd14a, Sumf1, Hps1, Anapc4, Nudt16l2, Rps6kc1, Spata33, Zfp369, Pgs1, Gcnt2, Adprm, Pde11a, Ntpcr, Bpnt1, Arrdc4, Ccdc157, Hcrtr1, Coro1c, Recql4, Kif3a, Polr1e, Septin5, Trav13n-4, Orc1, Cep43,
Rpp38, Tbc1d25, Rimkla, Ptpn21, Ppp3ca, Prom2, Hras, Ccdc137, Syncrip, Csmd3, Coa4, Krt15, Tmem19, Cask, Klf8, Chchd2l2, Muc20, Fbxo31, Atp6v0d1, Rmnd5b, 2510039O18Rik, Zp1, Gstp3, Lhx1, Spry1,
Tuba1a, Nfkbid, Nagk, Pip4p2, Traf7, Tmed7, Amigo2, Lsr, Stimate, Hsd17b8, Calm2, Cyp2ab1, Emc10, Wdr5b, Zfp566, Kcnq4, Psmd5, Rgs8, Polr1g, Commd2, Lrrc23, Qrfprl, Unc50, Col19a1, Pgbd5,
Nup155, Glce, Hnrnpm, Pigc, Klrd1, Fxr2, Apoh, Mcemp1, Gpn2, Col15a1, Sigmar1, Kmo, Pygo2, Kcnn3, Tor3a, Zfat, Sec14l5, Vgll3, Rfng, Upf2, Rnf207, Cep350, Wdr46, Cnnm2, H3-3a,
Nr3c2, Slc25a45, Arhgap12, As3mt, Pkn2, Ercc6l, Cnot8, Utp3, Rpl22, Dnajb5, Gm9922, Ms4a6b, Zfp874b, Scml2, Irf2bpl, Zfp692, Rraga, Fcgr3, Uba5, Nkrf, Ddit3, Tomm22, Hspa12b, Gm5475, Usp18,
Efhd1, Polr3k, Cenpa, Sipa1l3, Fanci, Slco6d1, Rnf39, Zng1, Tenm3, Mkrn2os, Zc3hc1, Ifit2, Ctnnbip1, Tubb6, Spns1, Jak3, Pum2, Emc8, Vars1, Mettl14, Zfp57, Septin3, Gas2l1, Nav1, Spred3,
Rnmt, Sprn, Aunip, Tssk3, Mroh8, Bahd1, Morc3, Shprh, Iscu, Dennd4b, Mycbp2, Ipo5, Cyb5a, Cenpx, Shc1, Atp10d, Cbx8, Agap3, Hpse, A530064D06Rik, Morc1, Gm14548, Herc2, Trim3, Gm20661,
Fbxw2, Alg1, Slc9a5, Tmem169, Cd22, Eif1ad, Gli2, Med28, Coxfa4, Trip11, Pcnx4, Ehd4, Ap1m2, Cyp7a1, Morf4l1, Pbx3, Neil3, Trmt10b, Cdh22, Cpsf6, Nlrp10, Cfap184, Haus8, Septin10, Ogfr,
Chpt1, Mapkapk3, Cenps, Piezo1, Mid1ip1, Pon3, Iah1, Kcna7, Cd1d1, Acmsd, Map3k12, Hgh1, Pnpo, Nmt1, Ccr9, Gm10964, Atxn10, Wrap73, Mctp2, Zic4, Brms1, Aqp11, Bank1, Tubgcp5, Pafah2,
Kcmf1, Csrnp1, Foxn3, Shroom2, Commd8, Isg20l2, Jakmip1, Jmjd1c, Treml4, Klhdc7a, Atp1a3, Agl, Dctn4, Rcor3, Zfp605, Gm10778, Hebp2, Slfn3, Wnt9a, Rtl6, Dpm1, Ap1ar, Dync1i2, Spi1, Tmem59,
Vps16, Olr1, Shisa2, Gemin4, Fbxo33, Dok3, Ache, Cryzl1, Phkg2, Kdm7a, Rxra, Rnf32, Ube2i, Tnnt1, Slx9, Setd6, AW551984, Irak2, Ndufb9, Trmu, Rnf145, Knop1, Ier3, Cyb5rl, Daam1,
Tbcd, Cby1, Ephx4, Trp53rka, Nup93, Max, AW146154, Map2k6, Mboat7, Zfp563, Fam222a, Desi2, Tmem52, Gpr146, Anapc16, Rasl11a, Dtx1, Dut, Sf1, Dvl2, Lfng, Fgf15, Fsip1, Arl2bp, Txn2,
Sec31a, Nme2, Ccdc192, Ints14, Tnip1, Eaf2, Ndrg3, Myo1h, Pphln1, Lsm3, Slc36a2, Pigu, Exd2, Camkk1, Elf2, Laptm4b, Ccnk, Pals2, Xntrpc, Plekhg4, Apobec1, Tspan33, Zfp516, Armc3, Carinh,
Hacl2, Cryl1, Smim19, Dxo, Slc5a3, Shc4, Dnah2, Tatdn1, Smad6, Coq8b, Rps25, Snrpa1, Ier5, Enkd1, Akr1c14, Cyth4, Efcc1, Cystm1, Hspb8, Hsd11b1, Zswim3, Erich1, Spg11, Bcor, Mfsd1,
Frg1, Tmem191, Btbd8, Rnaseh2a, Mettl1, Trim44, Zfp760, Sbk1, Traf5, Iqgap1, Usp1, Pacrgl, Mapda, Mthfd2, Arpp19, Plagl1, Ruvbl2, Mtss2, Zfyve16, Ftsj3, Abhd4, Foxi3, Paqr4, Lrp2bp, 2010315B03Rik,
Marveld2, Rragc, Zbtb22, Rtn4ip1, Itfg1, Slc27a2, Tusc1, Alox12, Rapgefl1, Rsbn1, Sec23ip, Chic2, Rarres1, Spag1, Lars2, Tubgcp2, Prr23a3, Tbl3, Slc41a2, Asgr2, Cnppd1, Sap30, Litaf, Srgap2, Spa17,
Rab13, Mif, Wdsub1, Traj2, N4bp2l1, Eif3k, Scamp3, Bbs1, Txndc9, Zfp759, Bean1, Hddc2, Cyp2c70, Klhl25
